histone demethylase activity
Drosophila melanogaster, Gene Ontology annotations

Catalysis of the removal of a methyl group from a histone.

Identifier: GO:0032452
Parent terms: is a protein demethylase activity; is a histone modifying activity
Child terms with annotated genes: histone H3 demethylase activity (10); histone H4 demethylase activity (3)
Aspect: molecular function
Evidence codes: IBA biological aspect of ancestor; IEA electronic annotation; IKR key residues; ISS sequence or structural similarity

Genes annotated directly (1):
- Utx (Utx histone demethylase): enables, IEA

Shown not to apply (1):
- Jarid2 (Jumonji, AT rich interactive domain 2): enables, IKR PMID:16983801; ISS; IBA

Further genes annotated to more specific terms (10):
CG10600 JMJD5 JMJD6 Kdm2 Kdm3 Kdm4A Kdm4B Kdm5 NO66 Su(var)3-3
